tha
Homo sapiens, Harmonizome dataset GeneRIF Biological Term Annotations

Set type: biological term
Association: gene-biological term associations from literature-supported statements describing functions of genes
Measurement: association by literature curation

Genes (22):
VIM AXIN2 GFAP CETP LIPE AKR1B10 ALDH2 LCAT ETV1 MTHFR CDH1 CTSG BRAF MLH1 BDNF APOA1 SLC6A4 ABCA1 COMT TNF HTR1A UPF1
